type 1 neuromedin U receptor binding (GO:0031839)
Homo sapiens, miEAA, GO Annotations indirect mature

microRNAs (2):
hsa-miR-215-5p, hsa-miR-192-5p
